Organism: Escherichia coli K-12
Source: Gene Ontology annotations
Aspect: molecular function
Evidence codes: EXP inferred from experiment; IDA direct assay; IEA electronic annotation; IMP mutant phenotype; ISS sequence or structural similarity

Genes annotated directly (3):
- dhaM (dihydroxyacetone kinase subunit M): enables, EXP PMID:11350937; IEA; ISS
- dhaK (dihydroxyacetone kinase subunit K): enables, IMP PMID:11021910; EXP PMID:11350937; IEA; ISS
- dhaL (dihydroxyacetone kinase subunit L): enables, EXP PMID:11350937; IEA; ISS

Complexes and other annotated entities (1):
- Dha Kinase: enables, IDA PMID:11350937

GO term: phosphoenolpyruvate-glycerone phosphotransferase activity
Catalysis of the reaction: glycerone + phosphoenolpyruvate = glycerone phosphate + pyruvate.
Identifier: GO:0047324
Parent terms: is a kinase activity; is a phosphotransferase activity, alcohol group as acceptor
